Organism: Homo sapiens
Source: Harmonizome dataset HMDB Metabolites of Enzymes
Set type: metabolite
Association: protein-metabolite associations by manual literature curation
Measurement: association by literature curation

Genes (34):
APOE, SLC27A1, APOA5, DGAT2, CETP, LIPA, CEL, MOGAT1, PNPLA3, LPL, LIPF, PNPLA4, DGAT1, CES1, PNLIPRP1, CD36, PNLIPRP2, LIPG, APOA1, LIPE, PLB1, CPT1B, APOC3, LIPC, CPT1A,
MOGAT3, MGLL, MOGAT2, APOA4, CPT2, P4HB, PNLIP, APOB, MTTP

Gene list: TG(20:3(5Z,8Z,11Z)/20:1(11Z)/22:2(13Z,16Z))
Link: http://www.hmdb.ca/metabolites/HMDB51075
